# metanephric interstitial fibroblast development

Organism: Bos taurus
Source: Gene Ontology annotations
Aspect: biological process
Evidence codes: IEA electronic annotation; ISS sequence or structural similarity

The process whose specific outcome is the progression of a metanephric interstitial fibroblast over time, from its formation to the mature structure.

Genes annotated directly (1):
- OSR1 (odd-skipped related transcription factor 1): involved in, ISS; IEA

Identifier: GO:0072259
Synonyms: metanephros interstitial cell development
Parent terms: is a renal interstitial fibroblast development; part of metanephric interstitial fibroblast differentiation
